Organism: Homo sapiens
Source: Harmonizome dataset HPO Gene-Disease Associations
Set type: phenotype
Association: gene-phenotype associations by mapping disease genes to disease phenotypes
Measurement: association by data aggregation

Genes (147):
ABCD3, ACTG2, ADAMTSL2, ALG3, ALX3, AMER1, ANTXR2, ARID1B, ASXL1, BCOR, BCR, BMP4, BPNT2, CANT1, CCBE1, CCN6, CDC6, CDH3, CDT1, CHRNA1, CHRND, CHRNG, CHST3, CLCF1, CNTN1,
COL11A1, COL11A2, COL12A1, COL17A1, COL6A1, COL6A2, COL6A3, CRKL, CRLF1, CTDP1, DHCR24, DHODH, DLL3, DOK7, DYM, ECE1, EFNB1, EMG1, ERCC1, ERCC2, ERCC5, ERCC6, EZH2, FAT4, FBN1,
FBN2, FERMT1, FGD1, FGFR2, FGFR3, FLNA, FLVCR1, GABRD, GDF5, GJA1, GLI3, GPC3, GPC4, HES7, HOXD13, HSPG2, IGHMBP2, IKBKG, ITGB4, KAT6B, KCNAB2, KDM5C, L1CAM, LAMA3, LAMB3,
LAMC2, LARGE1, LFNG, LIFR, LMBR1, LMNA, MAFB, MAPK1, MBTPS2, MED12, MEGF10, MESP2, MMP2, MYBPC1, MYH3, NAA10, NLRP3, NOD2, NOG, NSD1, OCRL, ORC1, ORC4, ORC6, PAX3,
PEX5, PHGDH, PIEZO2, PIGL, PITX1, PLEKHG5, POR, PORCN, PQBP1, PRDM16, PRG4, PSMB8, RAB23, RAPSN, ROR2, RUNX2, SCARF2, SETBP1, SH3PXD2B, SHH, SKI, SLC16A2, SLC26A2, SLC35A3, SLC39A13,
SMOC1, SRCAP, TBX15, TBX3, TCTN3, TGFBR1, TGFBR2, TMEM70, TNNI2, TNNT3, TP63, TPM2, TRPS1, TRPV4, TUBB3, UBA1, UPF3B, UROS, WNT5A, XYLT1, ZDHHC9, ZMPSTE24

Gene list: joint contracture of the hand
Contractures of one ore more joints of the hands meaning chronic loss of joint motion due to structural changes in non-bony tissue. (Human Phenotype Ontology, HP_0009473)
Link: http://compbio.charite.de/hpoweb/showterm?id=HP:0009473
